# MET Receptor Activation

Organism: Rattus norvegicus
Source: Reactome, Enrichment Map gene sets
Note: members projected from human orthologs

Genes (6):
Hgf, Spint1, Hgfac, Hpn, Spint2, Met

Identifier: 10186651
